PMC8713783-pnas.2113178118.sd02.xlsx-DN genes-IN-PV SST
Homo sapiens, Enrichr library Rummagene signatures

Study: PMC8713783
Set type: gene sets mined from supplementary tables of open-access papers
Resource: https://rummagene.com/

Labelled down (27):
- ABAT (4-aminobutyrate aminotransferase)
- ADNP (activity dependent neuroprotector homeobox)
- ALDH5A1 (aldehyde dehydrogenase 5 family member A1)
- CNOT1 (CCR4-NOT transcription complex subunit 1)
- CTNNA2 (catenin alpha 2)
- DDHD2 (DDHD domain containing 2)
- EFR3A (EFR3 homolog A)
- FOXG1 (forkhead box G1)
- GABRB2 (gamma-aminobutyric acid type A receptor subunit beta2)
- GLO1 (glyoxalase I)
- GRIN1 (glutamate ionotropic receptor NMDA type subunit 1)
- KATNAL2 (katanin catalytic subunit A1 like 2)
- KRR1 (KRR1 small subunit processome component)
- LRP1 (LDL receptor related protein 1)
- MAP1A (microtubule associated protein 1A)
- MSANTD2 (Myb/SANT DNA binding domain containing 2)
- NUP133 (nucleoporin 133)
- PAK1 (p21 (RAC1) activated kinase 1)
- POGZ (pogo transposable element derived with ZNF domain)
- PPP2R1B (protein phosphatase 2 scaffold subunit Abeta)
- RAB39B (RAB39B, member RAS oncogene family)
- RIMS3 (regulating synaptic membrane exocytosis 3)
- SET (SET nuclear proto-oncogene)
- SETSIP (SET like protein)
- THRA (thyroid hormone receptor alpha)
- USP15 (ubiquitin specific peptidase 15)
- YWHAG (tyrosine 3-monooxygenase/tryptophan 5-monooxygenase activation protein gamma)
